L-methionine biosynthetic process
Rattus norvegicus, Gene Ontology annotations

The chemical reactions and pathways resulting in the formation of L-methionine, the L-enantiomer of (2S)-2-amino-4-(methylsulfanyl)butanoic acid.

Identifier: GO:0071265
Synonyms: L-methionine anabolism; L-methionine biosynthesis; L-methionine formation; L-methionine synthesis
Parent terms: is a sulfur amino acid biosynthetic process; is a L-methionine metabolic process; is a aspartate family amino acid biosynthetic process
Child terms with annotated genes: L-methionine salvage (4)
Aspect: biological process
Evidence codes: IBA biological aspect of ancestor; IDA direct assay; IEA electronic annotation; ISO sequence orthology

Genes annotated directly (6):
- Bhmt (betaine-homocysteine S-methyltransferase): acts upstream of or within, ISO
- Mthfr (methylenetetrahydrofolate reductase): acts upstream of, ISO | acts upstream of or within, ISO | involved in, IEA
- Mthfd1 (methylenetetrahydrofolate dehydrogenase, cyclohydrolase and formyltetrahydrofolate synthetase 1): acts upstream of, ISO
- Mtr (5-methyltetrahydrofolate-homocysteine methyltransferase): acts upstream of or within, ISO | involved in, IDA PMID:21121936; IBA; ISO
- Mtrr (5-methyltetrahydrofolate-homocysteine methyltransferase reductase): involved in, IBA; IEA; ISO
- Mthfd1-ps1 (methylenetetrahydrofolate dehydrogenase, cyclohydrolase and formyltetrahydrofolate synthetase 1, pseudogene 1): acts upstream of, ISO

Further genes annotated to more specific terms (2):
- Bhmt2 (betaine-homocysteine S-methyltransferase 2)
- Nit2 (nitrilase family, member 2)
